cellular detoxification of cadmium ion
Candidozyma auris, Gene Ontology annotations

Any process that reduces or removes the toxicity of cadmium cations in a cell. These include transport of cadmium cations away from sensitive areas and to compartments or complexes whose purpose is sequestration.

Identifier: GO:0098849
Parent terms: is a detoxification of cadmium ion; is a cellular detoxification of metal ion; part of cellular response to cadmium ion
Aspect: biological process
Evidence codes: IEA electronic annotation

Genes annotated directly (3):
- B9J08_001183: acts upstream of or within, IEA
- B9J08_002146: acts upstream of or within, IEA
- B9J08_004998: acts upstream of or within, IEA
